fibrous histiocytoma
Xenopus tropicalis, Alliance of Genome Resources disease annotations

A benign tumor composed, wholly or in part, of cells with the morphologic characteristics of HISTIOCYTES and with various fibroblastic components. Fibrous histiocytomas can occur anywhere in the body. When they occur in the skin, they are called dermatofibromas or sclerosing hemangiomas. (From DeVita Jr et al., Cancer: Principles & Practice of Oncology, 5th ed, p1747)

Identifier: DOID:4415
Synonyms: Benign Fibrous Histiocytomas; Cutaneous Histiocytoma; Cutaneous Histiocytomas; Dermatofibroma; Dermatofibromas; Fibrous Histiocytomas
Parent terms: is a histiocytoma
Child terms with annotated genes: diaphyseal medullary stenosis with malignant fibrous histiocytoma (1)
Evidence codes: IEA electronic annotation

Associated genes (1):
- mfhas1 (multifunctional ROCO family signaling regulator 1): marker via orthology, IEA based on MFHAS1 (Hsa)

Further genes annotated to more specific terms (1):
- mtap (methylthioadenosine phosphorylase)
